Gene list: Micronuclei, Chromosome-Defective (part 3 of 3)
Species: Homo sapiens
Database: Harmonizome dataset CTD Gene-Disease Associations
Link: http://ctdbase.org/detail.go?type=disease&acc=MESH:D048629
Set type: disease
Association: gene-disease associations by manual literature curation
Measurement: association by literature curation

Genes, continued:
GPR87, NEURL2, CWF19L2, BEND5, EPHA2, PAWR, COL5A2, TFDP1, ADORA2B, ALPP, IFI35, ARL6IP1, EHHADH, TIRAP, ADAMTS4, MUTYH, ACSS1, ITGB7, TBX1, CBX4, FAM20C, PCYT2, ATP5PF, ARIH1, RPIA,
ABHD1, TNRC6A, FGF13, SDHD, BSPRY, PBX2, STK4, MNS1, RBM5, CD200, SAP18, MLLT3, RPS14, TLE1, SSBP1, MOCOS, PCCB, TSEN2, SATB1, CMA1, PANK1, PSMB1, SMPD3, UBE2I, HTR3A,
CSK, SERPING1, PTCH1, NCAPG, PTGER2, UBE2T, ABCE1, PDK3, SLC17A6, RAPGEF2, ZFHX3, PLCD1, TRAIP, FERMT2, CHST15, SYNPO, BCL6B, SRRM2, KRT4, LMNB2, PTBP3, UQCRB, AGPAT2, NPTX1, SP7,
EHBP1, BAZ1B, EIF2B4, MICAL2, RAB11A, RB1CC1, CCAR1, DTX4, FOXO1, SLC7A1, ALDH1B1, CSNK2A1, SLC39A8, EXOG, ZNF655, EIF4EBP3, TRAPPC1, UGT2B10, PSAP, POLDIP2, ZNFX1, MRPS23, CLPS, SLC68A1, C1RL,
TBCA, TMEM87A, CCDC136, PTK6, CPSF3, SIGLEC5, TRPC2, PCLAF, HABP4, PKNOX1, PPIL2, TRMT5, BARX2, INSIG2, GPBP1L1, MCM3AP, SIM1, TUBGCP5, LRRC23, IFT56, PCNX1, HDDC3, CHST12, DCTN3, TRAPPC9,
ADAMDEC1, TBC1D19, SMYD4, LDAF1, GRIP1, ZFYVE19, HOXB7, ZC3H15, ZC3H7A, PFDN2, IRS4, IMP4, DENND5B, YLPM1, ZBTB46, DOLPP1, ANKRD27, SETDB2, OSCP1, SNUPN, USP45, DRD3, PTPN12, USP9X, FLRT2,
RGS9, FXR1, PLD3, DOCK8, PPID, EPHA4, KIF3A, APBB2, MST1, SDHC, KHK, CLCF1, ITIH1, CRYAA, BMP5, COL15A1, ANKRD11, SMURF2, SLC3A1, VAMP1, TIAM1, NDST1, PGAM2, COQ10B, CREBRF,
FGFBP1, CYP4F2, PAPOLA, MACROD1, PDP2, UAP1L1, SMTN, EIF4EBP2, EPS8L2, PTPN11, GAMT, TEK, IL7R, HTRA1, UGT1A8, HRH1, VIP, CGA, TACC3, PTMA, ATP5MF, JMJD1C, COX15, SLC23A1, KIF5B,
MSMB, HDGF, DNAJC10, AQP8, GRK6, CYP2R1, KCNK5, NHERF2, MAPK8IP1, LGR5, EHD1, ENAH, NDUFS8, PTER, WNT11, AGL, FURIN, FRMD4B, PDCD6IP, ELOVL1, PXT1, GALNTL5, ZNF132, CIMAP1C, SERPINB11,
NPFF, BTBD6, PRSS36, RIPPLY3, ACTC1, HLA-DPA1, MIR375, ELP4, HOXA7, ACOT13, FCRLA, TMEM130, ARL15, NHS, WARS2, CMSS1, DYNC2H1, FBXW2, PNMA1, SCMH1, ZRANB1, ITFG1, LZTS2, VPS28, SUPV3L1,
SLC4A8, DCTN5, MAML2, ILDR2, RNF126, FCHO2, LTO1, MKRN2, RABGGTA, NEUROG1, TMEM51, PAQR3, ZBED3, SYNRG, CNOT9, MSL1, ANKRD40, RNF39, WASF1, MED11, LARS2, MRPL53, LSM2, DCBLD1, PGAM5,
ZRSR2, TMEM59L, TENT2, SLC25A17, MMGT1, HOXC4, POLR2H, BAZ2A, SPIB, AK7, MIR34A, GABRB3, APOD, PPP1R12A, THY1, DCBLD2, GLUD1, TOLLIP, MYOG, PNPLA2, LTB, MT-CO3, RIN2, TUBA1C, RPS24,
ARPP19, EBF1, RPA3, SULT2B1, PUS1, ITPKA, TRPM4, SEC31A, PTPN2, PLA2G1B, IRX5, PITX2, BCAT2, PLPP2, SFXN2, NME7, AKAP13, FGD4, ELF1, NDUFS4, IFRD2, TAF9B, CAVIN1, HK1, FGF9,
SREBF2, EIF5A, CPN1, PRPH, PREP, PXMP2, PSMD8, ATIC, OMD, CDC14B, GALNT1, SLIT3, MAP2K7, TUFT1, MT-ATP6, ACVR1C, GAS2, PITPNC1, RFC2, F11, PRRX1, AMD1, RBMX, ACOT4, SNRK,
MAN1A2, SCGB2A2, SS18L2, ACAP2, ADAMTS15, CHST5, SELENOF, NKAIN1, DIAPH2, ANAPC7, INTS10, ATF6B, SAMD9, ILDR1, HELZ, ISL2, GPKOW, KCTD20, ARPC5L, HOGA1, AAMDC, GPR18, CLIC2, ESAM, FRS2,
ALG9, ITPRID2, ARL11, PIP4K2B, CCNJ, OMA1, FAM53C, A1CF, EIF3H, RP9, TMC6, DDX23, GTPBP6, VPS26A, CTTNBP2, NDUFA8, DTX3L, ORAI2, ARMC1, SCO2, LNX2, HPDL, SLC16A14, ADCK5, DOLK,
MAK16, CNOT3, H2AC20, POP1, LSM11, CC2D1B, KCTD10, STIM2, CNOT12, SECISBP2L, TBC1D23, EXOSC7, CORIN, PALS1, CLEC16A, MYSM1, CHD3, SNX2, NOL7, ZDHHC5, SIX3, TMEM11, MEX3C, XRN1, PXDC1,
ARMC9, USP8, DGAT1, CCR1, ADCY6, KISS1, CTNND1, DHRS9, SIRT3, KCNJ6, ST14, MRPL12, KRT13, ASGR1, TSHZ1, PMVK, LGR4, NDUFA5, SLC25A13, PEA15, KLK3, SLC22A8, UPP1, FGF21, YBX3,
MYCBP2, AUH, ARHGAP29, CPD, STARD4, KIF18A, CD3D, TRAF5, ZAP70, YY1, INA, TNFSF12, SSTR3, MAPRE1, MBNL1, AKAP1, ARF6, CUL3, ST3GAL6, DAP3, ATG7, SNCG, OLR1, CDO1, HADHA,
CLTB, MYH6, SLC24A4, KMT2B, HTR5A, PHACTR1, RMND1, KIF9, SYN3, HGFAC, PLEKHH2, AMPD1, GTPBP3, PFDN4, SLC30A9, MRPL57, HAVCR2, NDUFS6, SPSB3, UBAP2, C2CD5, LRRC20, RNF170, SNRPD3, NLE1,
POGK, ANKMY2, THNSL1, CCDC25, SPATA6, SLC7A9, WHR1, NUP160, GAL3ST1, NDFIP2, BANK1, LY75, MYL12B, TBCK, DLG2, USP39, AP4E1, VPS35, SCLT1, PSTPIP1, IRX2, PRG2, FAM81A, EXOC8, PRELID2,
TTC8, NMNAT3, SLC43A2, COQ9, GCC2, SH3RF2, HAUS8, SBNO2, TBX15, ECEL1, PDE6D, KHDRBS3, CFHR1, PMPCA, FFAR2, TENT4A, POMP, GAPVD1, ENY2, CCDC91, ATAD2B, ATP6V1G1, MRC2, DYNLRB1, PUS10,
ADPRS, MAN1C1, NAT2, NR1H4, WNT4, MIRLET7G, MOB4, CACTIN, CIRSR, TRIM72, ABHD18, USP29, DZANK1, CUL9, TIPE3, GPC3, AP1S1, TRPM7, MLLT1, PAK2, MYH11, RASAL3, ARPC2, ITPR2, PRG3,
MLXIPL, UBQLN1, GRK3, NEK6, DBT, NUDT4, DNASE1L3, MPEG1, MAG, MEX3B, SRPX, RBMS1, RAB3D, LPIN2, CXCL13, SLC9A1, FKBP1B, APOC3, SYN2, HYLS1, TYRO3, CHGA, SLC26A4, HJURP, RMI2,
BCL9, USP16, MIR15B, AFAP1L2, KLHL42, DISP1, AGPAT3, S100A2, BRMS1L, AQR, UST, VEPH1, ACVR1B, LSM7, ADHFE1, ADAMTS5, PIM2, DLK1, RPL22, PROX1, NDUFB11, CLDN10, SAMSN1, RASA4, SSBP4,
TSR1, AEBP2, WWC2, DCAF5, ACSF2, DENND4A, METTL27, ZNHIT6, RAB39B, PEX11B, UBAP2L, NAT10, CBR4, KLHL25, ACY3, CLEC14A, MRPS34, NUDCD2, CPSF2, PARP16, ETNK2, B3GALNT2, PPWD1, MTERF3, PNCK,
OSBPL5, LUC7L2, G3BP2, MED20, PIGM, UCK1, VPS4B, TRHDE, POLR2L, CCDC93, COG6, LRRCC1, OVOL1, NUB1, ELOC, CMAS, CCDC88C, VGLL4, ZIC2, WT1, CYP4A11, NRF1, RBL2, CD28, ANTXR2,
PRKD1, FTCD, CD151, SLC16A7, SLC15A2, SLC25A3, SON, GAA, SPINK1, SQOR, AJUBA, ATP6V1D, SUMO1, DDX3X, SPC24, SFTPA1, CGB3, RBP4, MIR15A, GNG3, MYCN, DDX52, EMC9, BMP7, A1BG,
SYCE2, ZFYVE1, SNX29, CNNM2, FAM13B, KLHL14, ANAPC4, CHCHD2, ZNF593, RMDN2, DHH, UBL5, TM2D1, RSBN1, APPL1, DTWD1, TBCEL, IRF2BPL, HECW2, XYLT2, PRXL2A, HOXD10, XPO5, PPP4R1, TP53INP2,
CHML, ICOS, IMP3, SLC25A47, BICC1, UNC13C, DEGS2, PDIA2, H2AC8, CD19, CCSER2, RNF152, DIPK1A, CLTA, SLC25A14, PPP4C, PAK4, NHLRC2, RNF26, GPRASP3, NSMCE4A, TGDS, WNT6, CYTH3, PWP2,
LEO1, TFAP2C, APOM, CLEC7A, PPDPF, KIF26B, BRI3, AGPAT1, PFKFB1, LTBR, CYSTM1, SNX8, GABRA4, RAB18, RIDA, TUT7, SEC23IP, ENPP3, KDM3A, ST8SIA3, HYI, PEX7, ORC1, NLK, SMC5,
FBXO22, CARM1, RPS8, DNAAF1, ELOVL3, ACER3, SH3KBP1, RDH11, PKP2, MSX2, PPM1B, SST, F10, FCGR2B, MIR30B, ADCY5, SKIL, PDP1, VAV3, ACY1, GRINA, SULF1, ATP5F1D, FZD4, SNX10,
EIF2S2, TOMM20, KLKB1, GULOP, HES6, COX7C, RPS15, ELOVL2, TYROBP, UGP2, ZBTB42, MZB1, ZSCAN22, ZNF107, THUMPD2, ZNF750, SERP2, ZNF319, CEP44, SLC26A9, XIRP2, MEIOB, POFUT3, SKIC2, GPR21,
ZNF197, MUCL3, FABP12, WDR83, CYB5R5, TMPRSS11D, H1-4, RRAGA, TRPM2, P4HTM, CASP14, SEMA4G, SAP30, CHPF, TLNRD1, EMD, TPCN1, MRPL15, IGHG1, GLOD4, ARHGAP20, UBE2D1, PDCD1, GALNT18, SCTR,
TAF5L, TWIST2, MPI, DLX4, RAB25, BCL7A, NCBP1, LUC7L3, MRPL50, MICALL2, TNNT2, IFT74, PLAGL2, SERPINA12, NSMAF, FMNL2, SVEP1, ANKHD1, TXNRD3, TSPAN6, ZMYM6, NDUFB10, LPCAT2, PDSS2, ZNF652,
FRYL, TSPYL4, AHI1, HERC1, ERCC8, HKDC1, URI1, S100A16, MATN3, RASGEF1B, FUT7, CYP20A1, FER, RNF38, GNPNAT1, HYCC1, GCC1, CA14, BCL7C, CCBE1, CDH4, CPPED1, PIGC, MICAL1, ACOT8,
MBD6, GFUS, RABEP1, RASAL1, VWCE, BRMS1, TMEM42, NOC3L, CLDN14, TPRA1, SLC11A1, PPP3R1, ITGAL, PFN2, HCK, CREG1, SLC13A2, FRZB, ATP5PD, SVIL, NNMT, RBM39, ABCF1, NME4, HPCAL1,
KLF15, IDO1, RPN2, ABCC6, PENK, PLA2G6, HFE, FBP2, HDAC3, ATP5PO, IREB2, RARRES1, IMPA2, STK17B, RAD23A, RBBP8, CLDN2, RANBP1, TACR1, RPS7, NTS, LYZ, ZNF277, SPTLC1, PARD6B,
NAGA, CACNA1B, SLC15A3, STUB1, MT-ND2, PABIR2, HSD11B2, KIFC2, UBE2R2, ITSN2, KIF21B, NSUN2, TRIM23, LCP2, KCTD3, ALG13, IFT57, VIPR2, UBASH3B, RASSF8, ADAT2, MDFIC, SIRT5, SNX4, SCAPER,
BLZF1, PPIL1, N4BP2, SACM1L, GGCT, GPR160, SLC4A11, HOXC6, UACA, HAP1, DYM, CDC42BPB, CRYBG1, TSPAN1, DIP2C, FANCB, SULT1E1, WDR47, SCFD1, CDC5L, PAQR8, UBR7, CCNK, KLHL29, SGMS2,
ACAD8, MAP3K2, PGGT1B, MRPL24, ENSA, PECAM1, DCUN1D1, EPC2, SIK2, ATP11C, GRHL3, FGGY, UBXN1, BCCIP, HPS3, RIPK2, HNRNPU, TM7SF2, NR2F6, SLC10A2, BMP1, ETFA, PSMC6, FDX1, PON3,
POLA2, RPL10, RPS2, RHOA, PTGER4, VEGFC, AGO2, HBA1, KNG1, PRKCG, PECR, PPIB, DSC2, TSC1, STEAP4, ABCC8, E2F3, HSPB6, PTH1R, MIR431, SYT7, DONSON, VAV1, EPHA5, ZNF138,
CPZ, AP1S3, HNRNPH2, EFNA4, RAB11FIP1, GGA1, POU4F2, MT-ND4, SLC25A32, SOS2, RBM23, PHF3, RASGRP3, KIF3B, COMMD10, TCIRG1, CHM, NOP53, TP53BP2, SPIRE1, RNF19A, USP32, LDLRAD4, RASEF, MMACHC,
KLHL23, WNK4, MICB, SETD4, TXNDC17, TENM4, ABCA7, REM2, HYCC2, ARSG, NXT1, MYEF2, GABRA3, HECTD1, FAM3C, MNT, VANGL2, RPL22L1, STK40, FRAS1, PLEKHO2, ANXA13, DMXL2, EID1, ADAR,
IWS1, PRR13, CSN2, TMEM106C, BNC2, PANK2, SLC7A10, FAHD1, ODF2, PRKD2, CERS5, PLSCR2, CCL21, TM9SF2, PDCD11, STARD5, DAZAP2, REEP1, LETM1, SMARCB1, ABCA6, NAPG, DZIP1L, SUSD3, CLSTN2,
BICDL2, PRELP, TRIM36, ATP11A, PKDCC, ATP6V1H, ZDHHC19, PBRM1, ASB9, RCAN3, RALGAPB, GPR63, SIT1, CERCAM, BCAS4, CCDC198, SAXO4, ZNF226, RPS4Y2, TIGD5, PIANP, KCTD4, AFG2B, SLC26A10P, MED7,
CYBC1, TMCO4, CRACR2B, CCDC66, YIPF2, PHACTR4, RPAP2, FOCAD, TCP11, CEP19, LRRC57, PRKAR2B, NPC1, PCSK6, RIPK1, NOTCH2, ACADS, GK, FBLN5, CMBL, SCARB2, UQCRC1, SLC25A5, CALM2, SMPD1,
CDCA7, PFKM, CCNC, ANK3, EIF1, TLR6, MT-CO2, ACSL6, MOS, CAMTA1, HARS1, GRM7, VRK2, MFAP5, LILRB3, PEX14, PPIL4, ANKRD28, MIS18BP1, PPP1R13B, POMT1, SPAST, HK3, LIN7C, B9D1,
KAZALD1, MRPS18A, PMM2, CCDC6, FBXL5, ATL1, RBKS, CGN, RAB28, DKK2, TTPAL, MPP1, MYO1C, STK3, FBXO3, IL17RD, ATPAF1, WTAP, GAK, SCG3, NARF, OAS3, DYNC2I2, SLC25A16, CLDN6,
UTP20, NHSL1, TRMT6, PRR16, YARS2, STK25, PCSK1N, MLX, CASZ1, SPRR2A, SUMO3, SUGT1, RSRC1, TMED4, CLIC6, MRPS28, MRM3, PIAS3, GALNT6, ORMDL3, DR1, RPGR, UBE2M, TNNT3, CETN2,
CLSTN3, GSTT2, SLC4A1, ALDH5A1, CAV2, ALDH1L1, HIGD1A, CAD, ENPEP, CDK5, MYH9, CXADR, CSAD, PKLR, AGTR1, RAB3GAP2, KIDINS220, NRM, LIG3, SPEG, NT5C2, UGT1A5, IL4I1, BLMH, OASL,
THOC2, MAGI2, GAS2L1, FAM149A, INSL6, NOTCH4, AZIN1, NFYC, CTSA, COPS4, CHKB, SHOC2, ERO1B, SCT, EME1, GRB14, SLC13A3, PHC3, ECE2, TSPAN18, PSPC1, EXOSC5, ZBTB1, CYP2C19, AHSA2P,
MMP17, CLN3, EPPK1, POPDC2, NRG4, PLS1, OPHN1, CENPQ, SH3GL2, FTSJ1, MRPL23, DBNL, SESTD1, QTMAN, ACKR5, GANAB, PIGP, PNRC2, NUDT5, INTU, PRMT3, ARID3A, VPS45, PEPD, PIK3AP1,
MIP, CGNL1, CREB3L1, PRR11, LSP1, SLC12A8, HIVEP3, TRIP10, PRG4, BLOC1S6, RICTOR, HCFC1R1, KLF1, REC8, MORC3, C1GALT1C1, SPSB2, TLE2, NLN, TMEM131L, S100B, ZNF365, BOD1L1, HOXC8, AKR1E2,
TMEM170B, LMX1A, GLB1L2, CCDC150, BRPF3, MUC20, WDR55, ZNF557, DIRAS1, THAP10, TMEM26, SLFN13, WDPCP, CARNMT1, MAB21L3, KLHDC9, PIK3R4, SYS1, SLC25A40, EGFL8, DNAAF19, RTF1, LIN28B, ARMC7, HOXC12,
NOAZFP, SNX11, SHD, PARP6, COG2, PRR14, RBM45, QTGAL, YIPF6, LRRIQ3, SPNS1, TLE6, SCNN1A, ASPA, PDYN, CHORDC1, PALLD, TTC23, GNG8, WDR72, THEM6, YKT6, PNKP, RYR3, TM6SF2,
HLA-DRA, PHKA2, SRGAP2, ZMYM5, SRD5A3, CDC42EP5, SIPA1L1, TMEM33, LIN7B, CEBPZ, MRPS12, MCM8, HIP1, PDCD10, TWF1, CEP170, RNF146, SIAE, MANBA, MEIG1, FEM1B, ITPA, CENPL, NDUFB9, ARHGEF26,
SUMF1, KDM5A, CHD9, ASCC3, RPL36, SLCO4C1, KCNMB4, SNAP23, RO60, SART1, BNIP1, CUL4B, CD5, AKAP5, ERBIN, KAT14, SPAG4, COMMD3, ABI2, RIN3, FBXO31, DYRK3, HIRIP3, MYL4, CDK19,
SLC25A45, PTGFRN, WDR36, CLDN23, ARHGAP17, SLCO2A1, DCXR, GBE1, OPRM1, RET, PTGES, BCHE, PTGER1, KL, VHL, PSMD1, HDAC2, PSME1, C9, ASXL1, TEAD4, BAP1, GNG5, MT1M, GRIK3,
CENPW, PTCH2, HPCA, PLCL1, PHF1, HOXD1, HDAC9, RHEBL1, HSPB2, SPIN4, OTX2, FAT4, HIC1, CHD7, CDK13, NEB, SAXO6, HASPIN, CCDC68, CCDC88A, ABTB3, DEPDC7, HACD1, PHLDB3, GINS3,
DDIAS, TGIF2, VPS13B, DENND2B, MXRA7, FADD, NEDD8, CCNDBP1, CLEC4D, STK38L, NUP98, PREPL, NFX1, APPBP2, CHD1L, NMB, GRPEL2, NAPA, SH3RF1, SENP1, UBE2V2, DCUN1D4, MUC2, AIG1, MTDH,
INHBC, CETN3, CMTM7, MIB1, SRP9, BANP, OXTR, GABBR2, UMPS, TUBB2B, LAMA3, SULT1B1, NOX3, POLR3GL, VPS26C, GIMAP6, CNR1, PTF1A, EIF4ENIF1, CCDC71L, HMG20B, SYNPO2L, DOP1A, TSPAN15, CLEC4A,
MTRF1, EIF3G, SOX30, RNF31, DNAH3, COX20, INTS13, VMA12, CEP85L, KLHL15, TAPT1, SNURF, MATN1, DNAJC28, SYTL3, EMC2, TUSC2, MED19, AP4S1, MAP9, FGD3, ACOT9, TCF20, SPRYD7, ADAP1,
DNASE1L1, MRPL10, BAHCC1, MIEF1, EID2B, B4GALT3, ZKSCAN4, FOXO6, INTS9, KBTBD6, MOSPD3, GIN1, DTX2, C1QL1, GREB1, UGT2B7, YWHAB, CIDEC, GRM1, ITIH3, SLC37A4, TIA1, HCLS1, HNRNPD, NDUFB3,
NPHP1, SDCBP2, RAG1, C3AR1, NACC2, CSNK1G1, TSPAN13, PLCD4, BCL2L14, HS6ST2, P2RY14, OAZ2, AP3M1, TTLL12, SPTBN2, PBXIP1, UFM1, JPH1, TMX1, ASAH2, LARP1B, EBI3, PRKX, CCDC86, ECHDC2,
STEAP3, SPHK2, CPSF6, BIRC6, SFXN3, TMEM100, RCBTB2, PPP1R9A, DIXDC1, AKAP10, RAB15, ING3, RPL18, HCFC1, SPCS2, BZW2, PHF14, FKBP3, NTN4, LYSMD2, SRP72, GCK, CTSH, CCL17, DRD4,
CYSLTR1, ADRA1D, GAD2, MITF, RPS19, TTR, KIFC1, UGT2B15, FNIP1, EFNA5, NTRK1, FKBP14, FANCL, PCDH18, GPR19, CUX2, SLC27A4, CDCP1, APCDD1, NCK1, KISS1R, RALGAPA1, AP2M1, BICD1, PODXL,
LRR1, RNF144B, PHACTR2, PTPN14, PCSK1, ERF, EPHA7, TRAK2, AHCTF1, REST, MAMDC2, PDCL3, AKTIP, SYTL2, PGM2, COPB2, RASSF5, CDK14, MTA1, GYPC, OSBPL3, FNBP4, ATP6V0E2, TCP11L2, PEX3,
MTMR4, DEPDC1, B4GALT6, C1QTNF4, PHTF2, DUSP9, TBCE, ARRB2, NPR3, EEF2K, ACSL5, MAPT, H2AC17, GIGYF2, TRIM68, IFT43, SHTN1, MIR27A, ARL13B, SLC35C1, PHF2, HTR1F, GON4L, ODF2L, TOMM5,
KREMEN2, GPR4, CENPC, DPM2, KCNQ1OT1, GANC, DTWD2, RSPO2, TNFRSF13C, GJA8, RNF157, C2CD3, HCP5, IGFLR1, UPK1A, CTSW, VPS25, EXOSC1, CENATAC, SIRAL1, PYM1, CHGB, CISD3, SLX4, HCN4,
SPAG7, MLANA, JADE1, CRAMP1, LIN9, FLAD1, CHSY3, ZC3HC1, NIPAL1, PTGIR, CERS2, YAF2, CLPX, GIT1, MIF4GD, EZH1, FBLIM1, SLC30A3, TCHH, PIGB, PLPPR1, PPP2R5A, TFPT, TSPAN9, UNC5CL,
ACER2, FKBP10, GBX2, SPART, RTN1, H1-5, MIR22HG, KLK8, AGXT2, CGRRF1, TMCC1, PITPNA, KPNA1, KCNJ16, KCNJ15, TMEM45B, TTF2, APLP1, RDH10, ASGR2, SLC39A11, HIPK1, LONRF3, TOR1B, PJA2,
TINAGL1, DYRK1A, COL4A5, HDHD3, ELAVL2, PDE9A, HNF1B, PRPSAP1, PCSK9, DEPP1, LPGAT1, SEPTIN9, BARD1, FBLN1, ELOVL5, ACTN2, IL12RB2, ANO1, MEIS1, DPH5, TLE5, BCL2L13, PLPBP, INPP4B, KLHL7,
DAPK2, LRIG3, PFKFB2, WAS, CACNB3, GABRA5, XCL1, SNRPN, RPS13, PIK3C3, AMPH, NAIP, PPM1G, TAPBP, EEIG1, TMBIM1, RPRM, TMEM45A, STAG1, UPP2, HIPK3, LARP6, MFAP2, FASTKD4, SEC23B,
BTC, HEATR1, ASF1A, SMN1, SLC5A2, ZCCHC7, PTPRA, RERG, PLEKHA1, SPA17, GABRB1, CYP27B1, CES3, HNF1A, MTR, DHRS4, NRAS, TRPC6, PSMB9, PVR, SERPINA3, ELN, ADH4, NFATC2, DCAF4,
CD177, DENND4C, TLR9, COL9A3, IL36R, TWNK, NSUN7, A3GALT2, MCTP1, PPP5C, FBL, SLC17A5, PCSK2, IFT46, ADIPOR1, UTS2R, KLK6, THOP1, TMEM60, WDFY2, USP22, UAP1, FSD1, GABRA6, RFK,
COBL, MAP3K7CL, BOP1, KLHL31, RPS17, CCNT2, PGLYRP1, PPP1CC, SOCS5, FRK, KCND3, ZNF195, SYNGAP1, CEP120, POGZ, CHSY1, CHMP1A, EWSR1, MFHAS1, GCOM1, DYDC2, MAU2, MRPL43, ACSM1, IPO4,
BLVRA, PRXL2B, SCNM1, PABPN1, SPTSSA, EVPL, SNTG2, PEG3, RHPN2, NFKBIL1, NAA15, HAUS6, SPICE1, ZBTB40, VPS18, BKGD, SLC6A5, SEPTIN4, AGTRAP, PCOLCE2, P2RY6, IRF5, SETDB1, TBX6, OPLAH,
ST3GAL4, ALG10B, MED26, LPIN3, STX1A, PEX11G, SNAPC2, SARM1, AFAP1L1, SFSWAP, MYO3B, ABHD17B, PADI1, VPREB3, MPP4, ZNF346, HCST, DYNC2I1, NIPA1, TMEM237, FLT3LG, ASB5, MGAT4C, ELP5, DHRS13,
SLC25A38, LY6G6D, TRIM3, HS6ST3, TRAPPC5, NR2C2AP, DHX8, LRRC40, POLDIP3, SMG5, INPP5B, SNX18, ABRA, NRSN1, APIP, TMEM128, NAA16, REPS2, APLF, PIGZ, CHPF2, PPIL6, BBS12, SLC33A2, ETAA1,
THRA, ACADVL, POSTN, BORA, LGALS9, SLC32A1, PURA, NBR1, CLCN5, RASSF2, CPB2, SLC16A2, UCN, COL4A6, FLG, MFSD2A, SYVN1, PPT1, SETBP1, SLA, IGSF1, KDM2B, SFRP4, PPP1R14B, WDR4,
HNRNPF, SALL1, TCEA3, SMARCE1, KMO, CD302, GPRC5C, KIF14, NPR2, ITIH5, INTS6, COQ3, RECQL, BMAL2, CIT, CRY2, NME3, IFNAR2, PDLIM4, SUV39H2, SMOC1, ATP5MG, PANX1, ACP1, RPL24,
VN1R4, OR4K1, RHOB, DBH, FAM194C, LIPE, LRP2BP, RNF222, ODAD1, VSTM2B, EEPD1, DIAPH1, CHRM5, RAB27A, H4C8, PPP2R1B, NMU, RAB23, ATP1B2, NEAT1, GJA5, AIMP1, BMPR1A, GJC1, SLC38A1,
CNBP, SH3BGRL, STK10, RGS17, OGFRL1, HLTF, CSPG4, DDX1, MMP15, WNT5B, ICAM2, MYO1D, RUVBL1, FBXW7, CNN2, DEGS1, PKP4, EHD3, MN1, SEMA6A, RPS16, ARL5B, CDK9, PDE1A, TOX3,
KDM4B, AP1G1, SPRY1, RIPK4, AURKAIP1, GPR20, IFT22, DNAL4, GPR132, U2AF1L4, MESP1, CNTNAP1, TMEM267, GP1BA, ZNF385A, ZNF654, HRC, HLA-DRB4, TMEM127, TASOR2, CR2, MED12, IFIT5, SERPINA7, ZNF521,
SYT8, SPATA17, MT-ND5, CHIC1, KBTBD7, RBM26, KCTD11, STRADB, BCAP31, LOXL3, SENP8, SLC23A3, RNF150, GIGYF1, TCF23, SELENON, DTD1, SLC61A1, CEP89, OBSCN, DROSHA, TMEM131, ELOF1, HEATR5A, SYNM,
MGRN1, LRRC42, PAQR6, CYP2W1, SGSH, KCTD6, LAG3, SNX19, YEATS4, STK36, MRPL28, B3GALT6, VAMP7, HECTD3, GFOD2, MRPL52, LYPD6B, TMEM120B, H2AC14, BARX1, LSM12, SCAMP4, ZMYM4, PLEKHA8, TMOD3,
CYS1, RAD54L2, MUS81, C1QTNF12, ZMYND12, MED23, SS18L1, MICU1, ZFC3H1, EEF1AKMT2, IQCB1, RNF32, SUMF2, TTC4, OTUD6B, SSPOP, NSMCE1, SEMA3D, TMEM178A, HCFC2, MYBL2, ALDH3A2, CTSL, MFN2, IDH3B,
SACK1D, CDC37, CRKL, UBTF, MAPK4, DPT, PRP4K, RCN2, SLC39A1, EML2, DUSP16, SUCLA2, CAMK1, ASRGL1, WNT2, ZFPM1, RAD51B, ZBP1, SMAD5, TIMP4, GRM4, CRIM1, TNFSF13, PDIA5, PALM2AKAP2,
SEPTIN11, VASN, DDAH1, COL6A3, SCP2, NOPCHAP1
